Gene set: HP_ABNORMAL_MACULAR_PIGMENTATION
Species: Homo sapiens
Database: MSigDB 2026.2.Hs, Human Phenotype Ontology
Description: Abnormal macular pigmentation. Any deviation from the normal, uniform distribution or appearance of pigment within the macular region of the retina. [HPO_CONTRIBUTOR:DDD_ncarter]
Exact source: HP:0008002

Members (53):
- OPN1MW (opsin 1, medium wave sensitive)
- CABP4 (calcium binding protein 4)
- RPE65 (retinoid isomerohydrolase RPE65)
- ALMS1 (ALMS1 centrosome and basal body associated protein)
- MMACHC (metabolism of cobalamin associated C)
- SLC38A8 (solute carrier family 38 member 8)
- ABCA4 (ATP binding cassette subfamily A member 4)
- RD3 (RD3 regulator of GUCY2D)
- IMPDH1 (inosine monophosphate dehydrogenase 1)
- LCA5 (lebercilin LCA5)
- CFH (complement factor H)
- LRAT (lecithin retinol acyltransferase)
- IMPG1 (interphotoreceptor matrix proteoglycan 1)
- SPATA7 (spermatogenesis associated 7)
- APOE (apolipoprotein E)
- UBAP1L (ubiquitin associated protein 1 like)
- CLN3 (CLN3 lysosomal/endosomal transmembrane protein, battenin)
- RAX2 (retina and anterior neural fold homeobox 2)
- EFEMP1 (EGF-like fibulin extracellular matrix protein 1)
- CFHR3 (complement factor H related 3)
- CDH3 (cadherin 3)
- MC1R (melanocortin 1 receptor)
- CRLS1 (cardiolipin synthase 1)
- RAB28 (RAB28, member RAS oncogene family)
- OPN1LW (opsin 1, long wave sensitive)
- MAK (male germ cell associated kinase)
- CFAP418 (cilia and flagella associated protein 418)
- OTX2 (orthodenticle homeobox 2)
- RP2 (RP2 activator of ARL3 GTPase)
- CFHR1 (complement factor H related 1)
- TLCD3B (TLC domain containing 3B)
- CTNNA1 (catenin alpha 1)
- TMCO1 (transmembrane and coiled-coil domains 1)
- PRPH2 (peripherin 2)
- CHM (CHM Rab escort protein)
- HARS1 (histidyl-tRNA synthetase 1)
- HMCN1 (hemicentin 1)
- CFI (complement factor I)
- MFSD8 (major facilitator superfamily domain containing 8)
- IFT74 (intraflagellar transport 74)
- CNGB3 (cyclic nucleotide gated channel subunit beta 3)
- VPS13B (vacuolar protein sorting 13 homolog B)
- PROM1 (prominin 1)
- CRX (cone-rod homeobox)
- ADAR (adenosine deaminase RNA specific)
- NMNAT1 (nicotinamide nucleotide adenylyltransferase 1)
- ELOVL4 (ELOVL fatty acid elongase 4)
- PAX2 (paired box 2)
- KCNJ13 (potassium inwardly rectifying channel subfamily J member 13)
- RPGRIP1 (RPGR interacting protein 1)
- OCA2 (OCA2 melanosomal transmembrane protein)
- PCYT1A (phosphate cytidylyltransferase 1A, choline)
- CACNA1F (calcium voltage-gated channel subunit alpha1 F)
